Organism: Rattus norvegicus
Source: Rat Genome Database disease ontology annotations
Evidence codes: ISO sequence orthology

Genes annotated directly (2):
- Ccn6 (cellular communication network factor 6): ISO from ClinVar
- Pth (parathyroid hormone): ISO PMID:18480316

Disease: renal osteodystrophy
Decalcification of bone or abnormal bone development due to chronic KIDNEY DISEASES, in which 1,25-DIHYDROXYVITAMIN D3 synthesis by the kidneys is impaired, leading to reduced negative feedback on PARATHYROID HORMONE. The resulting SECONDARY HYPERPARATHYROIDISM eventually leads to bone disorders.
Identifier: DOID:13068
Synonyms: Chronic kidney disease-mineral and bone disorder; CKD-MBD; renal osteodystrophies; renal rickets
Parent terms: is a rickets; is a secondary hyperparathyroidism; is a kidney disease
